# keratosis palmoplantaris striata 2

Organism: Homo sapiens
Source: GenCC gene-disease validity submissions

Genes (1):
- DSP (desmoplakin): limited (autosomal dominant, Ambry Genetics); strong (autosomal dominant, Genomics England PanelApp); definitive (autosomal dominant, G2P) PMID:9887343

Identifier: MONDO:0013034
